Organism: Bos taurus
Source: Gene Ontology annotations
Aspect: molecular function
Evidence codes: IBA biological aspect of ancestor; IEA electronic annotation

Genes annotated directly (1):
- BBOX1: enables, IEA; IBA

GO term: gamma-butyrobetaine dioxygenase activity
Catalysis of the reaction: 2-oxoglutarate + 4-(trimethylammonio)butanoate + O2 = carnitine + CO2 + succinate.
Identifier: GO:0008336
Synonyms: g-butyrobetaine dioxygenase activity; gamma-butyrobetaine,2-oxoglutarate dioxygenase activity
Parent terms: is a 2-oxoglutarate-dependent dioxygenase activity
